Organism: Rattus norvegicus
Source: miEAA, MNDR precursor

microRNAs (1):
rno-mir-23a

microRNA set: Hypoxia-induced cardiomyocyte apoptosis
